sodium:potassium:chloride symporter activity
Gallus gallus, Gene Ontology annotations

Enables the transfer of a solute or solutes from one side of a membrane to the other according to the reaction: Na+(out) + K+(out) + Cl-(out) = Na+(in) + K+(in) + Cl-(in).

Identifier: GO:0008511
Synonyms: sodium/potassium/chloride symporter activity
Parent terms: is a potassium:sodium symporter activity; is a sodium:chloride symporter activity; is a potassium:chloride symporter activity
Aspect: molecular function
Evidence codes: IBA biological aspect of ancestor; IEA electronic annotation

Genes annotated directly (3):
- SLC12A3 (solute carrier family 12 member 3): enables, IBA
- SLC12A2 (solute carrier family 12 member 2): enables, IBA; IEA
- SLC12A1 (solute carrier family 12 member 1): enables, IBA; IEA
